Organism: Homo sapiens
Source: miEAA, miRPathDB GO Biological process mature

microRNAs (2):
hsa-miR-223-3p, hsa-miR-146a-5p

microRNA set: positive regulation of T cell mediated immunity
